Gene list: Autosomal dominant optic atrophy, classic form ORPHA:98673
Species: Homo sapiens
Database: Enrichr library Orphanet Augmented 2021
Set type: genes associated with a disease
Resource: http://www.orphadata.org/

Genes (100):
HAUS6, G3BP2, RAB3GAP2, ZFR, LRRC40, PRMT3, HBS1L, ZMYM4, KRR1, GFM1, PANK3, CEP290, TNPO1, XPO1, NAA25, WRN, IPO5, UBA2, HECTD1, NAA35, PTPN11, IBTK, CHML, LARS1, BTBD1,
SSX2IP, NUCKS1, BDP1, NCBP1, ARPP19, FXR1, CSE1L, NAA15, ABCE1, SCYL2, PDS5A, SCAMP1, SBNO1, QSER1, SMC2, UBE3A, COPS2, LARP4, AHCTF1, CAND1, NUDT21, GUF1, WDR36, MIB1, DCUN1D4,
KTN1, BCLAF1, EXOC5, ECPAS, TAF2, LRPPRC, OPA1, ROCK2, IPO11, GTF3C3, HNRNPR, CKAP5, TOMM70, RANBP2, CUL5, CDC27, SKIC3, HLTF, PRPF40A, MTREX, USP45, U2SURP, NDUFS1, PPP6R3, UBA6,
RC3H2, ZZZ3, DNM1L, SMARCA5, STAU2, ATP2C1, CLTC, DHX36, TASOR2, FANCM, KIAA1586, ZNF644, NUP133, VEZT, DHX29, SLC30A9, CAPRIN1, CDC5L, SMARCAD1, RIF1, MATR3, SELENOI, NAE1, EPRS1, IPO7
